sarcomere (GO:0030017)
Mus musculus, miEAA, GO Annotations indirect mature

microRNAs (82):
- mmu-miR-106a-5p
- mmu-miR-106b-5p
- mmu-miR-10a-5p
- mmu-miR-1187
- mmu-miR-1192
- mmu-miR-1198-5p
- mmu-miR-124-3p
- mmu-miR-129-1-3p
- mmu-miR-129-2-3p
- mmu-miR-129-5p
- mmu-miR-133a-3p
- mmu-miR-136-5p
- mmu-miR-140-5p
- mmu-miR-155-5p
- mmu-miR-17-5p
- mmu-miR-185-5p
- mmu-miR-1896
- mmu-miR-190a-5p
- mmu-miR-194-5p
- mmu-miR-1943-5p
- mmu-miR-1954
- mmu-miR-195a-5p
- mmu-miR-1971
- mmu-miR-1981-5p
- mmu-miR-19b-3p
- mmu-miR-1a-3p
- mmu-miR-206-3p
- mmu-miR-20a-5p
- mmu-miR-20b-5p
- mmu-miR-22-3p
- mmu-miR-223-3p
- mmu-miR-23b-3p
- mmu-miR-24-3p
- mmu-miR-26a-5p
- mmu-miR-27b-3p
- mmu-miR-290a-5p
- mmu-miR-292a-5p
- mmu-miR-297a-5p
- mmu-miR-297b-5p
- mmu-miR-297c-5p
- mmu-miR-298-5p
- mmu-miR-29a-3p
- mmu-miR-29b-3p
- mmu-miR-29c-3p
- mmu-miR-301b-3p
- mmu-miR-3064-5p
- mmu-miR-3085-3p
- mmu-miR-30a-5p
- mmu-miR-327
- mmu-miR-339-5p
- mmu-miR-344b-3p
- mmu-miR-344d-3p
- mmu-miR-344e-3p
- mmu-miR-3470a
- mmu-miR-3473a
- mmu-miR-363-5p
- mmu-miR-410-3p
- mmu-miR-425-5p
- mmu-miR-466a-5p
- mmu-miR-466d-5p
- mmu-miR-466e-5p
- mmu-miR-466i-5p
- mmu-miR-466k
- mmu-miR-466l-5p
- mmu-miR-466p-5p
- mmu-miR-495-3p
- mmu-miR-501-5p
- mmu-miR-5098
- mmu-miR-5101
- mmu-miR-5107-5p
- mmu-miR-511-3p
- mmu-miR-590-3p
- mmu-miR-696
- mmu-miR-706
- mmu-miR-709
- mmu-miR-876-5p
- mmu-miR-882
- mmu-miR-883a-3p
- mmu-miR-883b-3p
- mmu-miR-883b-5p
- mmu-miR-9-5p
- mmu-miR-93-5p
